Organism: Homo sapiens
Source: Harmonizome dataset GO Biological Process Annotations 2025
Set type: biological process
Association: gene-biological process associations from curated gene annotations
Measurement: association by literature curation

Genes (12):
PIK3C2A, BECN1, ATG14, PIK3CG, PIK3CB, PIK3R4, PIK3C3, UVRAG, CLSTN1, PIK3C2B, PIK3C2G, PIK3CA

Set: phosphatidylinositol-3-phosphate biosynthetic process
The chemical reactions and pathways resulting in the formation of phosphatidylinositol-3-phosphate, a phosphatidylinositol monophosphate carrying the phosphate group at the 3-position. (Gene Ontology, GO_0036092)
Link: http://amigo.geneontology.org/amigo/term/GO:0036092
